# HOXC13 (homeobox C13)

Organism: Homo sapiens
Source: TFLink, small- and large-scale evidence

Targets (111):
- ABHD2 (abhydrolase domain containing 2, acylglycerol lipase)
- ACTMAP (actin maturation protease)
- AHSA1 (activator of HSP90 ATPase activity 1)
- ALG1 (ALG1 chitobiosyldiphosphodolichol beta-mannosyltransferase)
- ATG4C (autophagy related 4C cysteine peptidase)
- ATP6V0D1 (ATPase H+ transporting V0 subunit d1)
- BYSL (bystin like)
- CAPZA2 (capping actin protein of muscle Z-line subunit alpha 2)
- CCDC192 (coiled-coil domain containing 192)
- CCDC71 (coiled-coil domain containing 71)
- CCNDBP1 (cyclin D1 binding protein 1)
- CCNH (cyclin H)
- CDK5 (cyclin dependent kinase 5)
- CENPK (centromere protein K)
- CEP152 (centrosomal protein 152)
- CERT1 (ceramide transporter 1)
- CNP (2',3'-cyclic nucleotide 3' phosphodiesterase)
- COG4 (component of oligomeric golgi complex 4)
- COPB2 (coat protein complex I subunit beta 2)
- COPS4 (COP9 signalosome subunit 4)
- CYP4F11 (cytochrome P450 family 4 subfamily F member 11)
- CYTIP (cytohesin 1 interacting protein)
- DDR1 (discoidin domain receptor tyrosine kinase 1)
- DHX38 (DEAH-box helicase 38)
- DMXL2 (Dmx like 2)
- DSG4 (desmoglein 4)
- EFCAB5 (EF-hand calcium binding domain 5)
- EIF4H (eukaryotic translation initiation factor 4H)
- ERV3-1 (endogenous retrovirus group 3 member 1, envelope)
- FAM114A2 (family with sequence similarity 114 member A2)
- FASTKD1 (FASTK mitochondrial RNA regulator 1)
- GALNT12 (polypeptide N-acetylgalactosaminyltransferase 12)
- GANC (glucosidase alpha, neutral C)
- GARS1 (glycyl-tRNA synthetase 1)
- H2AC4 (H2A clustered histone 4)
- H2BC4 (H2B clustered histone 4)
- H4C1 (H4 clustered histone 1)
- HBP1 (HMG-box transcription factor 1)
- HOXB6 (homeobox B6)
- HSP90B1 (heat shock protein 90 beta family member 1)
- HSPA13 (heat shock protein family A (Hsp70) member 13)
- IL20RA (interleukin 20 receptor subunit alpha)
- INO80 (INO80 complex ATPase subunit)
- INTS2 (integrator complex subunit 2)
- JUN (Jun proto-oncogene, AP-1 transcription factor subunit)
- KAT6B (lysine acetyltransferase 6B)
- KIAA0586 (KIAA0586)
- KNL1 (kinetochore scaffold 1)
- LRRC23 (leucine rich repeat containing 23)
- LSG1 (large 60S subunit nuclear export GTPase 1)
- MATCAP1 (microtubule associated tyrosine carboxypeptidase 1)
- MED20 (mediator complex subunit 20)
- MPG (N-methylpurine DNA glycosylase)
- NDC80 (NDC80 kinetochore complex component)
- NDUFA11 (NADH:ubiquinone oxidoreductase subunit A11)
- NFU1 (NFU1 iron-sulfur cluster scaffold)
- NFYA (nuclear transcription factor Y subunit alpha)
- NOCT (nocturnin)
- NOP2 (NOP2 nucleolar protein)
- NUP42 (nucleoporin 42)
- OARD1 (O-acyl-ADP-ribose deacylase 1)
- PLAC8 (placenta associated 8)
- POLH (DNA polymerase eta)
- POLK (DNA polymerase kappa)
- POLR1G (RNA polymerase I subunit G)
- POLR2H (RNA polymerase II, I and III subunit H)
- POU6F1 (POU class 6 homeobox 1)
- PPFIA3 (PPFI scaffold protein A3)
- PPM1D (protein phosphatase, Mg2+/Mn2+ dependent 1D)
- PPP1R13L (protein phosphatase 1 regulatory subunit 13 like)
- PPWD1 (peptidylprolyl isomerase domain and WD repeat containing 1)
- PRDM1 (PR/SET domain 1)
- PRPF40B (pre-mRNA processing factor 40B)
- PTGES3 (prostaglandin E synthase 3)
- RAD51 (RAD51 recombinase)
- RCC1 (regulator of chromosome condensation 1)
- RHBDF1 (rhomboid 5 homolog 1)
- RPL28 (ribosomal protein L28)
- RPL32 (ribosomal protein L32)
- RPL4 (ribosomal protein L4)
- RPRD1B (regulation of nuclear pre-mRNA domain containing 1B)
- RPS9 (ribosomal protein S9)
- S100A10 (S100 calcium binding protein A10)
- S100A11 (S100 calcium binding protein A11)
- SART1 (spliceosome associated factor 1, recruiter of U4/U6.U5 tri-snRNP)
- SCAF11 (SR-related CTD associated factor 11)
- SDR39U1 (short chain dehydrogenase/reductase family 39U member 1)
- SF3B3 (splicing factor 3b subunit 3)
- SMIM12 (small integral membrane protein 12)
- SPI1 (Spi-1 proto-oncogene)
- STAT6 (signal transducer and activator of transcription 6)
- STK40 (serine/threonine kinase 40)
- STPG1 (sperm tail PG-rich repeat containing 1)
- STYK1 (STY kinase 1)
- TEAD4 (TEA domain transcription factor 4)
- TIMM9 (translocase of inner mitochondrial membrane 9)
- TJP1 (tight junction protein 1)
- TMEM87A (transmembrane protein 87A)
- TRGV1 (T cell receptor gamma variable 1 (non-functional))
- TTI1 (TELO2 interacting protein 1)
- TXNL4B (thioredoxin like 4B)
- UQCR11 (ubiquinol-cytochrome c reductase, complex III subunit XI)
- USP48 (ubiquitin specific peptidase 48)
- VIPAS39 (VPS33B interacting protein, apical-basolateral polarity regulator, spe-39 homolog)
- VMAC (vimentin type intermediate filament associated coiled-coil protein)
- XPO5 (exportin 5)
- ZBTB45 (zinc finger and BTB domain containing 45)
- ZFYVE26 (zinc finger FYVE-type containing 26)
- ZNF117 (zinc finger protein 117)
- ZWILCH (zwilch kinetochore protein)
- ZZZ3 (zinc finger ZZ-type containing 3)
